Organism: Homo sapiens
Source: Enrichr library BioPlex 2017
Set type: proteins that physically interact with the named protein or belong to its complex
Resource: http://bioplex.hms.harvard.edu/

Genes (15):
PES1, DGCR8, RBM4, RRP8, RBM34, ZNF71, PRR11, ZNF512, GPATCH4, PPAN, MAK16, PLEKHO1, MECP2, NPM1, FGF8

Set: NVL
